# TMEM57

Organism: Homo sapiens
Source: miEAA, NPInter mature

microRNAs (70):
hsa-miR-1207-3p, hsa-miR-1271-5p, hsa-miR-1279, hsa-miR-129-2-3p, hsa-miR-1299, hsa-miR-135a-5p, hsa-miR-135b-3p, hsa-miR-139-3p, hsa-miR-146a-3p, hsa-miR-15a-3p, hsa-miR-15b-3p, hsa-miR-16-1-3p, hsa-miR-182-3p, hsa-miR-188-3p, hsa-miR-195-3p, hsa-miR-204-5p, hsa-miR-2052, hsa-miR-2053, hsa-miR-211-5p, hsa-miR-221-3p, hsa-miR-302b-3p, hsa-miR-302d-3p, hsa-miR-3122, hsa-miR-3126-3p, hsa-miR-3128,
hsa-miR-3147, hsa-miR-3156-5p, hsa-miR-3176, hsa-miR-3198, hsa-miR-323b-3p, hsa-miR-324-3p, hsa-miR-326, hsa-miR-330-3p, hsa-miR-34a-3p, hsa-miR-34c-3p, hsa-miR-362-3p, hsa-miR-377-3p, hsa-miR-382-3p, hsa-miR-423-3p, hsa-miR-424-3p, hsa-miR-4287, hsa-miR-4307, hsa-miR-449a, hsa-miR-449b-3p, hsa-miR-488-3p, hsa-miR-497-3p, hsa-miR-500b-5p, hsa-miR-518a-3p, hsa-miR-518c-3p, hsa-miR-527,
hsa-miR-545-3p, hsa-miR-552-3p, hsa-miR-561-3p, hsa-miR-580-3p, hsa-miR-581, hsa-miR-593-3p, hsa-miR-599, hsa-miR-601, hsa-miR-604, hsa-miR-612, hsa-miR-623, hsa-miR-624-3p, hsa-miR-627-5p, hsa-miR-630, hsa-miR-641, hsa-miR-647, hsa-miR-657, hsa-miR-769-3p, hsa-miR-934, hsa-miR-96-3p
